# deacetylase activity

Organism: Aspergillus nidulans FGSC A4
Source: Gene Ontology annotations
Aspect: molecular function
Evidence codes: IBA biological aspect of ancestor

Catalysis of the hydrolysis of an acetyl group from a substrate molecule.

Genes annotated directly (1):
- ANIA_00160 (chitin deacetylase CDA4): enables, IBA

Further genes annotated to more specific terms (16):
- AN10449
- AN11873
- AN1226
- AN7461
- ANIA_00049 (PIG-L family deacetylase)
- ANIA_01428 (N-acetylglucosamine-6-phosphate deacetylase)
- ANIA_01782 (SIR2 family NAD-dependent protein deacylase)
- ANIA_01852 (chitin deacetylase)
- ANIA_04823 (polysaccharide deacetylase family protein)
- ANIA_07019 (histone deacetylase hosB)
- ANIA_08908 (uncharacterized protein)
- ANIA_09380 (chitin deacetylase)
- ANIA_11067 (putative SIR2 family histone deacetylase)
- hdaA (histone deacetylase HDA1)
- hosA (histone deacetylase HOS2)
- rpdA (histone deacetylase RPD3)

Identifier: GO:0019213
Parent terms: is a deacylase activity
Child terms with annotated genes: N-acetylglucosaminylphosphatidylinositol deacetylase activity (2); chitin deacetylase activity (4); N-acetylglucosamine-6-phosphate deacetylase activity (1); protein lysine deacetylase activity (10)
